Organism: Homo sapiens
Source: Enrichr library Virus-Host PPI P-HIPSTer 2020
Set type: human proteins that interact, or are predicted to interact, with a virus or viral protein
Resource: http://phipster.org/

Genes (10):
- NPM1 (nucleophosmin 1)
- SFN (stratifin)
- TERF2 (telomeric repeat binding factor 2)
- TP53 (tumor protein p53)
- YWHAB (tyrosine 3-monooxygenase/tryptophan 5-monooxygenase activation protein beta)
- YWHAE (tyrosine 3-monooxygenase/tryptophan 5-monooxygenase activation protein epsilon)
- YWHAG (tyrosine 3-monooxygenase/tryptophan 5-monooxygenase activation protein gamma)
- YWHAH (tyrosine 3-monooxygenase/tryptophan 5-monooxygenase activation protein eta)
- YWHAQ (tyrosine 3-monooxygenase/tryptophan 5-monooxygenase activation protein theta)
- YWHAZ (tyrosine 3-monooxygenase/tryptophan 5-monooxygenase activation protein zeta)

Gene set: Astrovirus VA3 ORF1b
